Organism: Homo sapiens
Source: CellMarker 2.0
Tissue: Eye
Condition: normal

Marker genes (4):
- PCP2 (Purkinje cell protein 2): experiment (PMID 34584087)
- GRM6 (glutamate metabotropic receptor 6): experiment (PMID 34584087)
- NETO1 (neuropilin and tolloid like 1): experiment (PMID 31848347)
- PRKCA (protein kinase C alpha): reported as PKC-alpha; experiment (PMID 24265548)

Cell type: Bipolar cell, Eye
Papers: Amniotic fluid promotes the appearance of neural retinal progenitors and neurons in human RPE cell cultures. Molecular vision 2013 (PMID 24265548) | Single-nuclei RNA-seq on human retinal tissue provides improved transcriptome profiling. Nature communications 2019 (PMID 31848347) | Multi-species single-cell transcriptomic analysis of ocular compartment regulons. Nature communications 2021 (PMID 34584087)
